Phenotype: abnormal lung position or orientation
Species: Mus musculus
Database: Mouse Genome Informatics, Mammalian Phenotype annotations of single-gene genotypes
Description: the lung is displaced from the normal position and/or has an altered left/right orientation
Identifier: MP:0010853
Parent terms: is a abnormal lung morphology
Child terms with annotated genes: right pulmonary isomerism (31); left pulmonary isomerism (42); lung situs inversus (15)

Genes whose perturbation gives this phenotype (6):
- Brd2 (bromodomain containing 2): Brd2<em1(IMPC)Wtsi>/Brd2<em1(IMPC)Wtsi>
- Ift27 (intraflagellar transport 27): Ift27<tm1b(EUCOMM)Hmgu>/Ift27<tm1b(EUCOMM)Hmgu> PMID:25446516
- Pierce1 (piercer of microtubule wall 1): Pierce1<Gt(OST3440)Lex>/Pierce1<Gt(OST3440)Lex> PMID:27305836
- Pskh1 (protein serine kinase H1): Pskh1<b2b1230Clo>/Pskh1<b2b1230Clo>
- Sh3pxd2a (SH3 and PX domains 2A): Sh3pxd2a<tm1b(EUCOMM)Wtsi>/Sh3pxd2a<tm1b(EUCOMM)Wtsi>
- Zic3 (zinc finger protein of the cerebellum 3): Zic3<tm1Bca>/Zic3<tm1Bca> PMID:23184148

Further genes annotated to more specific terms (66):
Tbc1d32 Dnah5 Drc1 b2b2025Clo Ift140 Mosmo Mns1 Ciroz Pkd2 Dnaaf4 Acvr2b Gdf1 gpg4 Megf8 b2b2736Clo Dynll1 Cfap45 Odad4 Ccdc40 Pcsk6 Ccdc39 Atmin Cited2 Cfap53 Psme4
Nodal Pkd1l1 Zic2 Dnai1 Pitx2 Lefty1 Invs gpg2 b2b2350Clo b2b1519Clo b2b997Clo Cfc1 b2b1456Clo Nat8f5 b2b2821Clo Mgrn1 B9d2 Cyp2c23 gpg1 Anks6 Dand5 Foxh1 Ift25 b2b386.1Clo Dnaaf3
Daw1 b2b2966Clo Lama5 Foxj1 Mks1 lrm1 Dnah11 Rpgrip1l lrm2 Hhip b2b1146Clo Ap1b1 Nek8 H13 Mmp21 b2b2059Clo
